Gene set: TMEM39A
Species: Homo sapiens
Database: Enrichr library BioPlex 2017
Set type: proteins that physically interact with the named protein or belong to its complex
Resource: http://bioplex.hms.harvard.edu/

Genes (23):
B3GNT1, CDH5, CHRNA9, CHRND, GAA, GABRE, HTR3A, HTR3C, IL17RC, IL9R, LRRTM1, MPPE1, NLGN3, PCDHA4, PCDHGA5, SLC39A12, TCTN2, TENT5A, TM2D2, TMPRSS3, UPK1A, ZACN, ZNRF4
